GO term: glucose catabolic process
Species: Arabidopsis thaliana
Database: Gene Ontology annotations
Description: The chemical reactions and pathways resulting in the breakdown of glucose, the aldohexose gluco-hexose.
Identifier: GO:0006007
Synonyms: glucose breakdown; glucose catabolism; glucose degradation
Parent terms: is a glucose metabolic process; is a hexose catabolic process
Child terms with annotated genes: canonical glycolysis (2)
Aspect: biological process
Evidence codes: IBA biological aspect of ancestor; IDA direct assay; IEA electronic annotation

Genes annotated directly (4):
- AT4G20860 (FAD-binding Berberine family protein): involved in, IDA PMID:37590952; IBA
- iPGAM2 (Phosphoglycerate mutase, 2,3-bisphosphoglycerate-independent): involved in, IEA
- iPGAM1 (Phosphoglycerate mutase, 2,3-bisphosphoglycerate-independent): involved in, IEA
- AT5G44360 (FAD-binding Berberine family protein): involved in, IDA PMID:37590952; IBA

Further genes annotated to more specific terms (2):
AT1G22170, PGM
